Organism: Homo sapiens
Source: Harmonizome
Gene-phenotype associations sourced from curated repositories, GWAS catalogues, animal models and the scientific literature

CYP2E1, EFHD2, SIRT1 (Binge Drinking)
CASQ2, MYBPC3 (Wolff-Parkinson-White Syndrome; A disorder of the cardiac conduction system of the heart characterized by ventricular preexcitation due to the presence of an abnormal accessory atrioventricular electrical conduction pathway. (Human Phenotype Ontology, HP_0001716))
CHRM4 (Catatonia, Organic)
MAGI1 (Fibrous Stenosis)
ARG1, ASL, ASS1, SLC25A15, SLC7A7, UMPS (Orotic Aciduria; A pyrimidine metabolic disorder that is characterized by an excessive secretion of orotic acid in urine. (Human Disease Ontology, DOID_0050833))
KMT2B, KMT2D (Bronchial Isomerism)
ACTB, MCHR2 (Infantile Diarrhea)
HPD (4-Hydroxyphenylacetic Aciduria; Increased concentration of 4-hydroxyphenylacetic acid in the urine. (Human Phenotype Ontology, HP_0003607))
SARDH, SDHB, SDS, SORD (Sarcosinemia)
TPT1 (Staring)
PHOX2A (Hypertropia)
CD14 (Coccidioidal Granuloma)
APOA1, APOA5, CETP, FTO, SCD (Infantile Obesity)
MRPS2, MVK (Aciduria; Ecretion of urine with an acid pH. (Human Phenotype Ontology, HP_0012072))
MBTPS2, USB1 (Pachyonychia)
PLEC (Axial Muscle Atrophy)
ACOX2 (Hypolipidemia)
PADI3, SKIC2, TCHH, TGM3, SKIC3 (Uncombable Hair)
F13A1, F2, HABP2, MTHFR (Thrombophilia; OMIM mapping confirmed by DO. [LS]. (Human Disease Ontology, DOID_2452))
EBP (Hemiatrophy; Undergrowth of the limbs that affects only one side. (Human Phenotype Ontology, HP_0100556))
PLAT, PTGS2 (Hemopericardium; A pericardial effusion that results from blood in the pericardial sac. (Human Disease Ontology, DOID_11482))
KRT14 (Tongue Biting)
APOE, CLEC11A, CXCL9, SPP1, TNFRSF11B (Carotid Ulcer)
ANO1, SST (Dumping Syndrome)
INTU (Esophageal Diverticulum)
DBH (Retrograde Ejaculation; The emission of semen and seminal fluid into the bladder instead of through the penis during orgasm. (Human Phenotype Ontology, HP_0012877))
CANT1 (Phalangeal Dislocation)
SLC6A2, SYNGAP1 (Orthostatic Tachycardia; An increase in heart rate with standing of 30 beats per minute or more. (Human Phenotype Ontology, HP_0012173))
COL5A1, COL5A2 (Subcutaneous Spheroids)
NHS (Appendiceal Stump)

Collection: DisGeNET Gene-Phenotype Associations
